Compound: 84625-61-6
Species: Homo sapiens
Database: DSigDB
Evidence: ChEMBL activity

Targets (1):
- MAPT (microtubule associated protein tau): Potency 1412.5 nM
